# spondylosis

Organism: Xenopus tropicalis
Source: Alliance of Genome Resources disease annotations
Evidence codes: IEA electronic annotation

A bone structure disease that involves degeneration between vertebra located in vertebral column.

Associated genes (1):
- kl (klotho): implicated via orthology, IEA based on KL (Hsa)

Further genes annotated to more specific terms (1):
- slc26a2 (solute carrier family 26 member 2)

Identifier: DOID:2247
Synonyms: Spondylosis Deformans; spondylosis with myelopathy
Parent terms: is a spinal disease; is a bone structure disease
Child terms with annotated genes: spondylolysis (1)
